positive regulation of T cell chemotaxis
Xenopus tropicalis, Gene Ontology annotations

Any process that increases the rate, frequency or extent of T cell chemotaxis. T cell chemotaxis is the directed movement of a T cell in response to an external stimulus.

Identifier: GO:0010820
Parent terms: is a regulation of T cell chemotaxis; is a positive regulation of lymphocyte chemotaxis; is a positive regulation of T cell migration
Regulates: positively regulates T cell chemotaxis
Aspect: biological process
Evidence codes: IBA biological aspect of ancestor

Genes annotated directly (2):
- oxsr1 (oxidative stress responsive kinase 1): involved in, IBA
- stk39 (serine/threonine kinase 39): involved in, IBA
